# syndromic X-linked intellectual disability 34

Organism: Danio rerio
Source: Alliance of Genome Resources disease annotations
Evidence codes: IEA electronic annotation

A syndromic X-linked intellectual disability characterized by delayed psychomotor development, intellectual disability, impaired speech, dysmorphic facial features, and mild structural brain abnormalities, including thickening of the corpus callosum that has material basis in mutation in the NONO gene on chromosome Xq13.

Associated genes (1):
- nono (non-POU domain containing, octamer-binding): implicated via orthology, IEA based on NONO (Hsa)

Identifier: DOID:0060817
Synonyms: macrocephaly-intellectual disability-left ventricular non compaction syndrome; MENTAL RETARDATION, X-LINKED, SYNDROMIC, MIRCSOF-LANGOUET TYPE; MRXS34; MRXSML; syndromic X-linked intellectual developmental disorder 34; syndromic X-linked mental retardation 34
Parent terms: is a syndromic X-linked intellectual disability
